# autosomal dominant nocturnal frontal lobe epilepsy

Organism: Rattus norvegicus
Source: Alliance of Genome Resources disease annotations
Evidence codes: IEA electronic annotation

A frontal lobe epilepsy that is characterized by autosomal dominant inheritance with childhood onset of clusters of brief nocturnal motor seizures with hyperkinetic or tonic manifestations.

Associated genes (1):
- Chrnb2 (cholinergic receptor nicotinic beta 2 subunit): implicated via orthology, IEA based on CHRNB2 (Hsa)

Further genes annotated to more specific terms (3):
Chrna2 Chrna4 Kcnt1

Identifier: DOID:0060681
Synonyms: ADNFLE; autosomal dominant epilepsy; ENFL; FAMILIAL SLEEP-RELATED HYPERMOTOR EPILEPSY; nocturnal epilepsy, frontal lobe type; nocturnal frontal lobe epilepsy
Parent terms: is a autosomal dominant disease; is a frontal lobe epilepsy
Child terms with annotated genes: autosomal dominant nocturnal frontal lobe epilepsy 1 (1); autosomal dominant nocturnal frontal lobe epilepsy 3 (1); autosomal dominant nocturnal frontal lobe epilepsy 4 (1); autosomal dominant nocturnal frontal lobe epilepsy 5 (1)
